Organism: Mus musculus
Source: Enrichr library MGI Mammalian Phenotype 2017
Set type: genes associated with a phenotype

Genes (110):
Alpl Myo5a Gabbr2 Htt Fgf13 Cacnb4 Gabra1 Tef Tpp1 Snap25 Slc7a10 Aspa Bckdk Gal Otx1 Kcna2 Ndufs4 Sv2a Chrna4 Dnm1 Slc9a1 Pdgfra Npas4 Pura Elfn1
Lgi1 Apc2 Clcn3 Gabbr1 Cacna2d2 Cdkl5 Psap Atrn Scn8a Ache Gan Sv2b Hprt1 Plp1 Il6 Kcna4 Gad2 Plcl1 Scn1b Gabrb3 Trpm7 Pmp22 Slc10a4 S1pr2 Stx1b
Cacna1a Scn5a Cd3e Helt Ctsd Cln8 Cstb Arx Kcna1 Cdk5r1 Mecp2 Sumf1 Atcay Adarb1 Gria2 Tinf2 Tcf12 Neurod1 Nrp2 Atad1 Dst Dscam Kcnq3 Kcnc2 Sox10
G6pc1 Dmtf1 Crebbp Vcp Cdkn2a Mir128-2 Napb Dgkd Col4a1 Col2a1 Ap3m2 Qki Ppt1 Trim2 Celf4 Cln6 Prkab1 Itpr1 Grm7 Slc37a4 Sod2 Cntnap2 Plppr4 Kcnq2 Scn1a
Rai1 Camk2a Mir145a Eml1 Slitrk3 Syn2 C1qa Glra1 Slc1a3 Neto1

Gene list: MP:0002064 seizures
